# SB 222200

Organism: Homo sapiens
Source: DGIdb

Targets (7):
- ALDH1A1 (aldehyde dehydrogenase 1 family member A1): DTC
- CYP2C19 (cytochrome P450 family 2 subfamily C member 19): DTC
- CYP2C9 (cytochrome P450 family 2 subfamily C member 9): DTC
- CYP3A4 (cytochrome P450 family 3 subfamily A member 4): DTC
- NFKB1 (nuclear factor kappa B subunit 1): DTC
- TACR3 (tachykinin receptor 3): inhibitor; GuideToPharmacology
- TSHR (thyroid stimulating hormone receptor): DTC
